Organism: Rattus norvegicus
Source: Gene Ontology annotations
Aspect: molecular function
Evidence codes: IBA biological aspect of ancestor; IDA direct assay; IEA electronic annotation; ISO sequence orthology

Genes annotated directly (3):
- Cbr4 (carbonyl reductase 4): enables, IEA; ISO
- Nqo1: enables, IDA PMID:12603827; IEA; IBA; ISO
- Nqo2: enables, IBA

Further genes annotated to more specific terms (7):
Adh4, Cbr1, Cbr1l1, Cbr1l2, Cbr3, Rtn4ip1, Vat1

GO term: NAD(P)H dehydrogenase (quinone) activity
Catalysis of the reaction: NAD(P)H + H+ + a quinone = NAD(P)+ + a quinol.
Identifier: GO:0003955
Parent terms: is a oxidoreductase activity, acting on NAD(P)H, quinone or similar compound as acceptor
Child terms with annotated genes: NADPH dehydrogenase (quinone) activity (8); NADH dehydrogenase (quinone) (non-electrogenic) activity (3)
